Organism: Homo sapiens
Source: miEAA, GO Annotations indirect mature

microRNAs (114):
hsa-miR-4685-3p, hsa-miR-27b-5p, hsa-miR-516b-3p, hsa-miR-216a-5p, hsa-miR-1304-3p, hsa-miR-32-5p, hsa-miR-6513-3p, hsa-miR-6751-3p, hsa-miR-4518, hsa-miR-564, hsa-miR-8087, hsa-miR-579-3p, hsa-miR-6736-3p, hsa-miR-1296-5p, hsa-miR-4766-5p, hsa-let-7e-5p, hsa-miR-3148, hsa-miR-9500, hsa-miR-133a-3p, hsa-miR-6820-3p, hsa-miR-125a-5p, hsa-miR-4424, hsa-miR-6754-5p, hsa-miR-335-3p, hsa-miR-7113-3p,
hsa-miR-6079, hsa-miR-526b-5p, hsa-miR-423-3p, hsa-miR-4309, hsa-miR-6895-5p, hsa-miR-1255b-2-3p, hsa-miR-4512, hsa-miR-3916, hsa-miR-1266-5p, hsa-miR-19b-2-5p, hsa-miR-888-5p, hsa-miR-548ah-5p, hsa-miR-6890-3p, hsa-miR-215-5p, hsa-miR-203b-3p, hsa-miR-516a-3p, hsa-miR-24-3p, hsa-miR-26b-5p, hsa-miR-375-3p, hsa-miR-6807-5p, hsa-miR-98-5p, hsa-miR-6828-5p, hsa-miR-1247-3p, hsa-miR-19b-1-5p, hsa-miR-3125,
hsa-miR-7158-3p, hsa-miR-4653-3p, hsa-miR-1-3p, hsa-miR-4287, hsa-miR-877-3p, hsa-miR-146a-3p, hsa-miR-23b-3p, hsa-miR-4270, hsa-miR-7160-3p, hsa-miR-340-5p, hsa-miR-514a-3p, hsa-miR-502-5p, hsa-miR-324-3p, hsa-miR-2909, hsa-miR-1250-3p, hsa-miR-92a-3p, hsa-miR-6728-3p, hsa-miR-373-5p, hsa-miR-514b-3p, hsa-miR-6781-5p, hsa-miR-2052, hsa-miR-211-3p, hsa-miR-3164, hsa-miR-19a-5p, hsa-miR-5696,
hsa-miR-96-5p, hsa-miR-3664-3p, hsa-miR-1199-5p, hsa-miR-4694-3p, hsa-miR-3609, hsa-miR-6859-5p, hsa-miR-192-5p, hsa-miR-218-5p, hsa-miR-124-3p, hsa-miR-371b-5p, hsa-miR-651-3p, hsa-miR-455-3p, hsa-miR-7977, hsa-miR-1305, hsa-miR-3160-5p, hsa-miR-6124, hsa-miR-7162-5p, hsa-miR-92b-3p, hsa-miR-616-5p, hsa-miR-6867-3p, hsa-miR-93-5p, hsa-miR-4772-3p, hsa-miR-432-5p, hsa-miR-335-5p, hsa-miR-6787-3p,
hsa-miR-2115-5p, hsa-miR-3198, hsa-miR-30a-5p, hsa-let-7b-5p, hsa-miR-664b-3p, hsa-miR-149-5p, hsa-miR-1301-3p, hsa-miR-4441, hsa-miR-6516-5p, hsa-miR-21-5p, hsa-miR-4284, hsa-miR-3613-3p, hsa-miR-7-5p, hsa-miR-671-5p

microRNA set: regulation of fibroblast migration (GO:0010762)
